# Early-stage gastric carcinoma

Organism: Homo sapiens
Source: miEAA, MNDR precursor

microRNAs (4):
hsa-mir-16-1, hsa-mir-25, hsa-mir-451a, hsa-mir-486-1
